Anal stratified epithelial cell, Anorectal junction
Mus musculus, CellMarker 2.0

Papers: A stem cell population at the anorectal junction maintains homeostasis and participates in tissue regeneration. Nature communications 2021 (PMID 33980830)
Tissue: Anorectal junction
Condition: normal

Marker genes (3):
- Krt14 (keratin 14): experiment (PMID 33980830)
- Krt15 (keratin 15): experiment (PMID 33980830)
- Krt5 (keratin 5): experiment (PMID 33980830)
